Organism: Homo sapiens
Source: ChEA3 tissue library, circulatory
Content: genes co-expressed with the factor in samples of this tissue

Co-expressed genes (300):
MEN1, ZNF580, RAB11B, USP21, CTDNEP1, PRR14, PYGO2, PCGF2, CNOT3, UBALD1, NDOR1, ZNF768, ZNF865, SHKBP1, EPN1, ZNF428, SF3A2, ZNF628, PEX14, ERF, COASY, GTF2H4, RUSC1, GORASP1, PTOV1,
ENTREP3, ARMC7, INO80E, MOSPD3, MYPOP, RBM42, PAK4, CCDC106, SAMD10, RTL8A, PTMS, GPR137, MAP7D1, TBC1D17, PYCR2, GSK3A, STARD3, TMEM86B, SPINDOC, REEP4, SPHK2, TBC1D13, C6orf136, MED25, TAB1,
MLST8, CHMP6, CLPTM1, VPS9D1, SIRT6, RAB1B, DCAF15, GAS2L1, KAT2A, DXO, MED16, SH3GL1, GNB2, TAF6, CCDC97, BAHD1, ZNF575, SNRNP70, RAB5C, CCDC124, ZSWIM9, PRCC, SETD1A, RAVER1, HSF1,
SSBP4, TMEM259, HCN3, RNF208, ADAT3, CLPP, MPND, RP11-274B21.3, SIX5, NAT14, PELP1, FOXP4, CSNK1D, TEPSIN, PPP6R1, ANAPC2, ZBTB45, ZNF653, AKT1S1, MVB12A, SCAF1, ZNF524, RP11-274B21.4, MSTO2P, MAPK7,
SCAMP4, RNPEPL1, BAG6, SLC25A35, TRIM62, R3HDM4, ZMIZ2, MSRB1, POLR2E, SHARPIN, WIZ, RHOG, TCEA2, FASTK, MAP2K7, ZDHHC8, PPP1R35, ETV2, NAA80, XRCC1, MRPL4, JMJD8, CCDC85B, CIZ1, TPRN,
SPATC1L, BSG, CPTP, NAPA, CHERP, RNF167, ZNF837, KLF16, SP2, ATXN7L3, GGA3, TGFB1, TMUB1, SGTA, EFNA3, ATP6V0C, OTUD5, ARHGDIA, CSK, NPRL3, SYMPK, PCNX3, ZNF512B, KPTN, DGKZ,
CLCN7, EMD, RING1, DNAJC30, ZNF784, COPE, PMVK, ZNF775, CCDC61, SIRT3, ATG4B, RP11-793H13.10, CFAP184, RITA1, RP11-104G3.2, SH2B1, GFER, CTXN1, TBKBP1, SMARCB1, ATP6AP1, KXD1, HDAC10, SLC4A2, ESS2,
BORCS8-MEF2B, ZNF579, U2AF2, CC2D1A, TMEM94, MED15, ZFTRAF1, TAFAZZIN, MRPL38, XKR8, LRFN3, TBC1D25, RGS19, C19orf47, GLI4, SDF4, MAP2K2, LRCH4, RAPGEFL1, SRRT, HDAC7, LMF2, PEPD, IKBKG, CRTC2,
C20orf96, RHBDD3, NAA60, TRABD, SLC45A1, RELA, SCAMP3, GPS1, DNAJC4, UBQLN4, DDRGK1, RHOT2, CSNK1G2, SUGP1, SOX15, UBALD2, CCDC137, SNORC, NSMF, ZGLP1, DNAAF5, DHX34, G6PC3, ISOC2, CPSF1,
KDM8, RANBP3, DECR2, ZNF598, DUSP8P5, PSKH1, SMPD4, CLDN15, RPL29, ARL2, CAMTA2, CDK2AP2, SAMD1, MCAT, ZNF446, FBXO10, MEPCE, PXN, FAAP100, NADK, NHSL3, ARHGAP39, ABHD8, EFNA4, ZNF692,
URM1, MTG1, ARAF, ATN1, UBE2J2, MGAT4B, UNC119, INTS15, RAI1, CHTF8, MAP1LC3A, SLC25A39, BRME1, INPP5E, TMEM39B, SLC4A11, TSC22D4, PGAP2, FRS3, PSMC5, DTNBP1, RNF26, HGH1, ZNF687, BAX,
KCTD17, SPPL2B, TAF6L, SLX9, STRN4, SZRD1, WDR24, ZNF513, MICALL1, ZNF384, SYNGR2, PPCDC, ZC3H3, ATP5F1D, DAP, SF3B4, PRKCSH, PNKD, FO538757.1, REXO4, CARM1, TLE5, COL11A2, ZNHIT2, ZNF142

Transcription factor: FIZ1 (FLT3 interacting zinc finger 1)
